Organism: Homo sapiens
Source: Enrichr library Elsevier Pathway Collection
Set type: genes taking part in a curated pathway
Resource: http://www.transgene.ru/disease-pathways/

Genes (29):
GNAS, BDKRB2, AGT, PTGER2, PDPK1, PRKCH, PLA2G5, ITPR1, RAMP1, GNAQ, AKAP13, ACE, NFKBIA, CALCA, PTGES, PLCB1, CRCP, CAMK2A, PRKD1, PLCB3, MME, CALCRL, KNG1, AGTR1, NOS3,
GNA11, TRPV1, AKT1, PRKCQ

Gene list: Vascular Endothelial Cell Vasodilation in Brain
